Parkinson's disease 7
Homo sapiens, Alliance of Genome Resources disease annotations

An early-onset Parkinson's disease that has material basis in homozygous or compound heterozygous mutation in the PARK7 gene on chromosome 1p36.

Identifier: DOID:0060370
Synonyms: autosomal recessive early-onset Parkinson's disease 7; autosomal recessive early-onset Parkinson disease 7; PARK7; PARK7-RELATED DISORDERS; Parkinson disease 7
Parent terms: is a autosomal recessive disease; is a early-onset Parkinson's disease
Evidence codes: IAGP association of genotype and phenotype; IEA electronic annotation

Associated genes (1):
- PARK7 (Parkinsonism associated deglycase): implicated via orthology, IEA based on DJ-1α (Dme), Park7 (Mmu), dj-1β (Dme) | implicated, IAGP
